Organism: Homo sapiens
Source: Harmonizome dataset PFOCR Pathway Figure Associations 2024
Set type: pathway
Association: protein-pathway associations extracted from figures in published literature
Measurement: association by literature curation

Genes (21):
- CAT (catalase)
- CREBBP (CREB binding lysine acetyltransferase)
- EGF (epidermal growth factor)
- ENG (endoglin)
- EP300 (EP300 lysine acetyltransferase)
- FOS (Fos proto-oncogene, AP-1 transcription factor subunit)
- IFNG (interferon gamma)
- IL3 (interleukin 3)
- IL7 (interleukin 7)
- INHBA (inhibin subunit beta A)
- JUN (Jun proto-oncogene, AP-1 transcription factor subunit)
- NOG (noggin)
- SKI (SKI proto-oncogene)
- TEF (TEF transcription factor, PAR bZIP family member)
- TH (tyrosine hydroxylase)
- THBS1 (thrombospondin 1)
- TNF (tumor necrosis factor)
- TOB1 (transducer of ERBB2, 1)
- TRA (T cell receptor alpha locus)
- TRB (T cell receptor beta locus)
- ZEB2 (zinc finger E-box binding homeobox 2)

Gene set: PMC2944875__F2
Gene Expression Study of Monocytes/Macrophages during Early Foreign Body Reaction and Identification of Potential Precursors of Myofibroblasts (Pathway Figure Optical Character Recognition, )
Study: PMC2944875
Link: https://pfocr.wikipathways.org/figures/PMC2944875__F2.html
